response to vitamin A
Mus musculus, Gene Ontology annotations

Any process that results in a change in state or activity of a cell or an organism (in terms of movement, secretion, enzyme production, gene expression, etc.) as a result of a vitamin A stimulus.

Identifier: GO:0033189
Parent terms: is a response to vitamin; is a response to lipid
Aspect: biological process
Evidence codes: IEA electronic annotation; IMP mutant phenotype; ISO sequence orthology

Genes annotated directly (3):
- Lipa (lipase A, lysosomal acid type): acts upstream of or within, IMP PMID:31023823
- Rbp1 (retinol binding protein 1, cellular): acts upstream of or within, IMP PMID:11222375
- Serpina7 (serine (or cysteine) peptidase inhibitor, clade A (alpha-1 antiproteinase, antitrypsin), member 7): involved in, ISO

Genes annotated directly: involved in, IEA (11):
- Aldh1a2 (aldehyde dehydrogenase family 1, subfamily A2)
- Cat (catalase)
- Cyp1a1 (cytochrome P450, family 1, subfamily a, polypeptide 1)
- Cyp26b1 (cytochrome P450, family 26, subfamily b, polypeptide 1)
- Dnmt3a (DNA methyltransferase 3A)
- Epo (erythropoietin)
- Gata4 (GATA binding protein 4)
- Lrat (lecithin-retinol acyltransferase (phosphatidylcholine-retinol-O-acyltransferase))
- Map1b (microtubule-associated protein 1B)
- Ppard (peroxisome proliferator activator receptor delta)
- Rara (retinoic acid receptor, alpha)
